Gene set: PMC2939308__F1
Species: Homo sapiens
Database: Harmonizome dataset PFOCR Pathway Figure Associations 2024
Description: Activation of PPARG and PTEN Cascade Participates in Lovastatin-mediated Accelerated Differentiation of Oligodendrocyte Progenitor Cells (Pathway Figure Optical Character Recognition, )
Study: PMC2939308
Link: https://pfocr.wikipathways.org/figures/PMC2939308__F1.html
Set type: pathway
Association: protein-pathway associations extracted from figures in published literature
Measurement: association by literature curation

Genes (7):
- C3 (complement C3)
- CDK4 (cyclin dependent kinase 4)
- MBP (myelin basic protein)
- NTS (neurotensin)
- PTEN (phosphatase and tensin homolog)
- SOX10 (SRY-box transcription factor 10)
- SP1 (Sp1 transcription factor)
